Organism: Saccharomyces cerevisiae S288C
Source: Saccharomyces Genome Database phenotype annotations (part 1 of 2)

Genes whose perturbation gives this phenotype (182):
- ADO1: null, systematic mutation set, gadolinium (III) chloride hexahydrate (3.9mM), high sensitivity; confirmed by serial dilution spot assays on 3.8 mM Gd PMID:37630673
- ALG6: null, systematic mutation set, gadolinium (III) chloride hexahydrate (3.9mM), low sensitivity; confirmed by serial dilution spot assays on 3.8 mM Gd PMID:37630673
- ALG8: null, systematic mutation set, gadolinium (III) chloride hexahydrate (3.9mM), low sensitivity; confirmed by serial dilution spot assays on 3.8 mM Gd PMID:37630673
- APQ13: null, systematic mutation set, gadolinium (III) chloride hexahydrate (3.9mM), medium sensitivity; confirmed by serial dilution spot assays on 3.8 mM Gd PMID:37630673
- ARC1 (Arc1p): null, systematic mutation set, gadolinium (III) chloride hexahydrate (3.9mM), high sensitivity; confirmed by serial dilution spot assays on 3.8 mM Gd PMID:37630673
- ARF1: null, systematic mutation set, gadolinium (III) chloride hexahydrate (3.9mM), medium sensitivity; confirmed by serial dilution spot assays on 3.8 mM Gd PMID:37630673
- ARG82: null, systematic mutation set, gadolinium (III) chloride hexahydrate (3.9mM), low sensitivity; confirmed by serial dilution spot assays on 3.8 mM Gd PMID:37630673
- ARL3: null, systematic mutation set, gadolinium (III) chloride hexahydrate (3.9mM), medium sensitivity; confirmed by serial dilution spot assays on 3.8 mM Gd PMID:37630673
- BCK1: null, systematic mutation set, gadolinium (III) chloride hexahydrate (3.9mM), medium sensitivity; confirmed by serial dilution spot assays on 3.8 mM Gd PMID:37630673
- BFR1: null, systematic mutation set, gadolinium (III) chloride hexahydrate (3.9mM), medium sensitivity; confirmed by serial dilution spot assays on 3.8 mM Gd PMID:37630673
- BOL2: null, systematic mutation set, gadolinium (III) chloride hexahydrate (3.9mM), low sensitivity; confirmed by serial dilution spot assays on 3.8 mM Gd PMID:37630673
- BUD19: null, systematic mutation set, gadolinium (III) chloride hexahydrate (3.9mM), medium sensitivity; confirmed by serial dilution spot assays on 3.8 mM Gd PMID:37630673
- BUD23: null, systematic mutation set, gadolinium (III) chloride hexahydrate (3.9mM), low sensitivity; confirmed by serial dilution spot assays on 3.8 mM Gd PMID:37630673
- BUD28: null, systematic mutation set, gadolinium (III) chloride hexahydrate (3.9mM), low sensitivity; confirmed by serial dilution spot assays on 3.8 mM Gd PMID:37630673
- BUD30: null, systematic mutation set, gadolinium (III) chloride hexahydrate (3.9mM), low sensitivity; confirmed by serial dilution spot assays on 3.8 mM Gd PMID:37630673
- BUD31 (U2 snRNP complex subunit BUD31): null, systematic mutation set, gadolinium (III) chloride hexahydrate (3.9mM), low sensitivity; confirmed by serial dilution spot assays on 3.8 mM Gd PMID:37630673
- BUR2: null, systematic mutation set, gadolinium (III) chloride hexahydrate (3.9mM), low sensitivity; confirmed by serial dilution spot assays on 3.8 mM Gd PMID:37630673
- CAX4: null, systematic mutation set, gadolinium (III) chloride hexahydrate (3.9mM), medium sensitivity; confirmed by serial dilution spot assays on 3.8 mM Gd PMID:37630673
- CDC40: null, systematic mutation set, gadolinium (III) chloride hexahydrate (3.9mM), low sensitivity; confirmed by serial dilution spot assays on 3.8 mM Gd PMID:37630673
- CDC50: null, systematic mutation set, gadolinium (III) chloride hexahydrate (3.9mM), medium sensitivity; confirmed by serial dilution spot assays on 3.8 mM Gd PMID:37630673
- CHO1: null, systematic mutation set, gadolinium (III) chloride hexahydrate (3.9mM), low sensitivity; confirmed by serial dilution spot assays on 3.8 mM Gd PMID:37630673
- CHO2: null, systematic mutation set, gadolinium (III) chloride hexahydrate (3.9mM), low sensitivity; confirmed by serial dilution spot assays on 3.8 mM Gd PMID:37630673
- CMP2: null, systematic mutation set, gadolinium (III) chloride hexahydrate (3.9mM), medium sensitivity; confirmed by serial dilution spot assays on 3.8 mM Gd PMID:37630673
- COG1: null, systematic mutation set, gadolinium (III) chloride hexahydrate (3.9mM), medium sensitivity; confirmed by serial dilution spot assays on 3.8 mM Gd PMID:37630673
- COG5: null, systematic mutation set, gadolinium (III) chloride hexahydrate (3.9mM), medium sensitivity; confirmed by serial dilution spot assays on 3.8 mM Gd PMID:37630673
- COG6: null, systematic mutation set, gadolinium (III) chloride hexahydrate (3.9mM), medium sensitivity; confirmed by serial dilution spot assays on 3.8 mM Gd PMID:37630673
- COG7: null, systematic mutation set, gadolinium (III) chloride hexahydrate (3.9mM), medium sensitivity; confirmed by serial dilution spot assays on 3.8 mM Gd PMID:37630673
- COG8: null, systematic mutation set, gadolinium (III) chloride hexahydrate (3.9mM), low sensitivity; confirmed by serial dilution spot assays on 3.8 mM Gd PMID:37630673
- CSG2: null, systematic mutation set, gadolinium (III) chloride hexahydrate (3.9mM), high sensitivity; confirmed by serial dilution spot assays on 3.8 mM Gd PMID:37630673
- CSR1: null, systematic mutation set, gadolinium (III) chloride hexahydrate (3.9mM), medium sensitivity; confirmed by serial dilution spot assays on 3.8 mM Gd PMID:37630673
- DBP7: null, systematic mutation set, gadolinium (III) chloride hexahydrate (3.9mM), low sensitivity; confirmed by serial dilution spot assays on 3.8 mM Gd PMID:37630673
- DHH1: null, systematic mutation set, gadolinium (III) chloride hexahydrate (3.9mM), high sensitivity; confirmed by serial dilution spot assays on 3.8 mM Gd PMID:37630673
- ELP2 (Elongator subunit ELP2): null, systematic mutation set, gadolinium (III) chloride hexahydrate (3.9mM), low sensitivity; confirmed by serial dilution spot assays on 3.8 mM Gd PMID:37630673
- ERD1: null, systematic mutation set, gadolinium (III) chloride hexahydrate (3.9mM), medium sensitivity; confirmed by serial dilution spot assays on 3.8 mM Gd PMID:37630673
- ERG4: null, systematic mutation set, gadolinium (III) chloride hexahydrate (3.9mM), medium sensitivity; confirmed by serial dilution spot assays on 3.8 mM Gd PMID:37630673
- ERV14: null, systematic mutation set, gadolinium (III) chloride hexahydrate (3.9mM), medium sensitivity; confirmed by serial dilution spot assays on 3.8 mM Gd PMID:37630673
- EST1: null, systematic mutation set, gadolinium (III) chloride hexahydrate (3.9mM), medium sensitivity; confirmed by serial dilution spot assays on 3.8 mM Gd PMID:37630673
- ETR1: null, systematic mutation set, gadolinium (III) chloride hexahydrate (3.9mM), low sensitivity; confirmed by serial dilution spot assays on 3.8 mM Gd PMID:37630673
- FEN2: null, systematic mutation set, gadolinium (III) chloride hexahydrate (3.9mM), medium sensitivity; confirmed by serial dilution spot assays on 3.8 mM Gd PMID:37630673
- FPK1: null, systematic mutation set, gadolinium (III) chloride hexahydrate (3.9mM), low sensitivity; confirmed by serial dilution spot assays on 3.8 mM Gd PMID:37630673
- FUR4: null, systematic mutation set, gadolinium (III) chloride hexahydrate (3.9mM), low sensitivity; confirmed by serial dilution spot assays on 3.8 mM Gd PMID:37630673
- FYV5: null, systematic mutation set, gadolinium (III) chloride hexahydrate (3.9mM), low sensitivity; confirmed by serial dilution spot assays on 3.8 mM Gd PMID:37630673
- GCN5: null, systematic mutation set, gadolinium (III) chloride hexahydrate (3.9mM), low sensitivity; confirmed by serial dilution spot assays on 3.8 mM Gd PMID:37630673
- GDT1: null, systematic mutation set, gadolinium (III) chloride hexahydrate (3.9mM), medium sensitivity; confirmed by serial dilution spot assays on 3.8 mM Gd PMID:37630673
- GTR2: null, systematic mutation set, gadolinium (III) chloride hexahydrate (3.9mM), low sensitivity; confirmed by serial dilution spot assays on 3.8 mM Gd PMID:37630673
- HAL5: null, systematic mutation set, gadolinium (III) chloride hexahydrate (3.9mM), medium sensitivity; confirmed by serial dilution spot assays on 3.8 mM Gd PMID:37630673
- IRS4: null, systematic mutation set, gadolinium (III) chloride hexahydrate (3.9mM), medium sensitivity; confirmed by serial dilution spot assays on 3.8 mM Gd PMID:37630673
- JIP4: null, systematic mutation set, gadolinium (III) chloride hexahydrate (3.9mM), low sensitivity; confirmed by serial dilution spot assays on 3.8 mM Gd PMID:37630673
- KES1: null, systematic mutation set, gadolinium (III) chloride hexahydrate (3.9mM), low sensitivity; confirmed by serial dilution spot assays on 3.8 mM Gd PMID:37630673
- KEX2: null, systematic mutation set, gadolinium (III) chloride hexahydrate (3.9mM), high sensitivity; confirmed by serial dilution spot assays on 3.8 mM Gd PMID:37630673
- KRE1: null, systematic mutation set, gadolinium (III) chloride hexahydrate (3.9mM), low sensitivity; confirmed by serial dilution spot assays on 3.8 mM Gd PMID:37630673
- KTI11: null, systematic mutation set, gadolinium (III) chloride hexahydrate (3.9mM), medium sensitivity; confirmed by serial dilution spot assays on 3.8 mM Gd PMID:37630673
- LCL1: null, systematic mutation set, gadolinium (III) chloride hexahydrate (3.9mM), high sensitivity; confirmed by serial dilution spot assays on 3.8 mM Gd PMID:37630673
- LDB7: null, systematic mutation set, gadolinium (III) chloride hexahydrate (3.9mM), low sensitivity; confirmed by serial dilution spot assays on 3.8 mM Gd PMID:37630673
- LEM3: null, systematic mutation set, gadolinium (III) chloride hexahydrate (3.9mM), low sensitivity; confirmed by serial dilution spot assays on 3.8 mM Gd PMID:37630673
- LOC1: null, systematic mutation set, gadolinium (III) chloride hexahydrate (3.9mM), medium sensitivity; confirmed by serial dilution spot assays on 3.8 mM Gd PMID:37630673
- LST7: null, systematic mutation set, gadolinium (III) chloride hexahydrate (3.9mM), low sensitivity; confirmed by serial dilution spot assays on 3.8 mM Gd PMID:37630673
- LTV1: null, systematic mutation set, gadolinium (III) chloride hexahydrate (3.9mM), high sensitivity; confirmed by serial dilution spot assays on 3.8 mM Gd PMID:37630673
- MCK1: null, systematic mutation set, gadolinium (III) chloride hexahydrate (3.9mM), medium sensitivity; confirmed by serial dilution spot assays on 3.8 mM Gd PMID:37630673
- MEH1: null, systematic mutation set, gadolinium (III) chloride hexahydrate (3.9mM), low sensitivity; confirmed by serial dilution spot assays on 3.8 mM Gd PMID:37630673
- MNN9: null, systematic mutation set, gadolinium (III) chloride hexahydrate (3.9mM), low sensitivity; confirmed by serial dilution spot assays on 3.8 mM Gd PMID:37630673
- MSC1: null, systematic mutation set, gadolinium (III) chloride hexahydrate (3.9mM), low sensitivity; confirmed by serial dilution spot assays on 3.8 mM Gd PMID:37630673
- MSO1: null, systematic mutation set, gadolinium (III) chloride hexahydrate (3.9mM), high sensitivity; confirmed by serial dilution spot assays on 3.8 mM Gd PMID:37630673
- MTQ2: null, systematic mutation set, gadolinium (III) chloride hexahydrate (3.9mM), medium sensitivity; confirmed by serial dilution spot assays on 3.8 mM Gd PMID:37630673
- NCS2: null, systematic mutation set, gadolinium (III) chloride hexahydrate (3.9mM), medium sensitivity; confirmed by serial dilution spot assays on 3.8 mM Gd PMID:37630673
- NCS6: null, systematic mutation set, gadolinium (III) chloride hexahydrate (3.9mM), low sensitivity; confirmed by serial dilution spot assays on 3.8 mM Gd PMID:37630673
- NEW1: null, systematic mutation set, gadolinium (III) chloride hexahydrate (3.9mM), medium sensitivity; confirmed by serial dilution spot assays on 3.8 mM Gd PMID:37630673
- NHX1: null, systematic mutation set, gadolinium (III) chloride hexahydrate (3.9mM), low sensitivity; confirmed by serial dilution spot assays on 3.8 mM Gd PMID:37630673
- PDA1: null, systematic mutation set, gadolinium (III) chloride hexahydrate (3.9mM), low sensitivity; confirmed by serial dilution spot assays on 3.8 mM Gd PMID:37630673
- PEP12: null, systematic mutation set, gadolinium (III) chloride hexahydrate (3.9mM), medium sensitivity; confirmed by serial dilution spot assays on 3.8 mM Gd PMID:37630673
- PEP3: null, systematic mutation set, gadolinium (III) chloride hexahydrate (3.9mM), medium sensitivity; confirmed by serial dilution spot assays on 3.8 mM Gd PMID:37630673
- PEP8: null, systematic mutation set, gadolinium (III) chloride hexahydrate (3.9mM), low sensitivity; confirmed by serial dilution spot assays on 3.8 mM Gd PMID:37630673
- PEX31: null, systematic mutation set, gadolinium (III) chloride hexahydrate (3.9mM), medium sensitivity; confirmed by serial dilution spot assays on 3.8 mM Gd PMID:37630673
- PFA3: null, systematic mutation set, gadolinium (III) chloride hexahydrate (3.9mM), low sensitivity; confirmed by serial dilution spot assays on 3.8 mM Gd PMID:37630673
- PHO2: null, systematic mutation set, gadolinium (III) chloride hexahydrate (3.9mM), medium sensitivity; confirmed by serial dilution spot assays on 3.8 mM Gd PMID:37630673
- PHO4: null, systematic mutation set, gadolinium (III) chloride hexahydrate (3.9mM), medium sensitivity; confirmed by serial dilution spot assays on 3.8 mM Gd PMID:37630673
- PHO85: null, systematic mutation set, gadolinium (III) chloride hexahydrate (3.9mM), medium sensitivity; confirmed by serial dilution spot assays on 3.8 mM Gd PMID:37630673
- PKR1: null, systematic mutation set, gadolinium (III) chloride hexahydrate (3.9mM), medium sensitivity; confirmed by serial dilution spot assays on 3.8 mM Gd PMID:37630673
- PPQ1: null, systematic mutation set, gadolinium (III) chloride hexahydrate (3.9mM), medium sensitivity; confirmed by serial dilution spot assays on 3.8 mM Gd PMID:37630673
- PTC1: null, systematic mutation set, gadolinium (III) chloride hexahydrate (3.9mM), low sensitivity; confirmed by serial dilution spot assays on 3.8 mM Gd PMID:37630673
- PUN1: null, systematic mutation set, gadolinium (III) chloride hexahydrate (3.9mM), low sensitivity; confirmed by serial dilution spot assays on 3.8 mM Gd PMID:37630673
- RAD6: null, systematic mutation set, gadolinium (III) chloride hexahydrate (3.9mM), medium sensitivity; confirmed by serial dilution spot assays on 3.8 mM Gd PMID:37630673
- RCY1: null, systematic mutation set, gadolinium (III) chloride hexahydrate (3.9mM), high sensitivity; confirmed by serial dilution spot assays on 3.8 mM Gd PMID:37630673
- RGP1 (Rgp1p): null, systematic mutation set, gadolinium (III) chloride hexahydrate (3.9mM), medium sensitivity; confirmed by serial dilution spot assays on 3.8 mM Gd PMID:37630673
- RHO4: null, systematic mutation set, gadolinium (III) chloride hexahydrate (3.9mM), medium sensitivity; confirmed by serial dilution spot assays on 3.8 mM Gd PMID:37630673
- RIC1: null, systematic mutation set, gadolinium (III) chloride hexahydrate (3.9mM), medium sensitivity; confirmed by serial dilution spot assays on 3.8 mM Gd PMID:37630673
- RPA49: null, systematic mutation set, gadolinium (III) chloride hexahydrate (3.9mM), medium sensitivity; confirmed by serial dilution spot assays on 3.8 mM Gd PMID:37630673
- RPB9: null, systematic mutation set, gadolinium (III) chloride hexahydrate (3.9mM), medium sensitivity; confirmed by serial dilution spot assays on 3.8 mM Gd PMID:37630673
- RPE1: null, systematic mutation set, gadolinium (III) chloride hexahydrate (3.9mM), medium sensitivity; confirmed by serial dilution spot assays on 3.8 mM Gd PMID:37630673
- RPL12B (60S ribosomal protein uL11 RPL12B): null, systematic mutation set, gadolinium (III) chloride hexahydrate (3.9mM), medium sensitivity; confirmed by serial dilution spot assays on 3.8 mM Gd PMID:37630673
- RPL20A: null, systematic mutation set, gadolinium (III) chloride hexahydrate (3.9mM), medium sensitivity; confirmed by serial dilution spot assays on 3.8 mM Gd PMID:37630673
- RPL34B: null, systematic mutation set, gadolinium (III) chloride hexahydrate (3.9mM), low sensitivity; confirmed by serial dilution spot assays on 3.8 mM Gd PMID:37630673
- RPL36B: null, systematic mutation set, gadolinium (III) chloride hexahydrate (3.9mM), medium sensitivity; confirmed by serial dilution spot assays on 3.8 mM Gd PMID:37630673
- RPL39: null, systematic mutation set, gadolinium (III) chloride hexahydrate (3.9mM), medium sensitivity; confirmed by serial dilution spot assays on 3.8 mM Gd PMID:37630673
- RPP2B: null, systematic mutation set, gadolinium (III) chloride hexahydrate (3.9mM), medium sensitivity; confirmed by serial dilution spot assays on 3.8 mM Gd PMID:37630673
- RPS16A: null, systematic mutation set, gadolinium (III) chloride hexahydrate (3.9mM), medium sensitivity; confirmed by serial dilution spot assays on 3.8 mM Gd PMID:37630673
- RPS16B: null, systematic mutation set, gadolinium (III) chloride hexahydrate (3.9mM), low sensitivity; confirmed by serial dilution spot assays on 3.8 mM Gd PMID:37630673
- RPS17A: null, systematic mutation set, gadolinium (III) chloride hexahydrate (3.9mM), medium sensitivity; confirmed by serial dilution spot assays on 3.8 mM Gd PMID:37630673

Phenotype: metal resistance: decreased (gadolinium(3+))
Parent terms: is a metal resistance: decreased
